Gene set: Urologic Neoplasms
Species: Homo sapiens
Database: Harmonizome dataset CTD Gene-Disease Associations
Link: http://ctdbase.org/detail.go?type=disease&acc=MESH:D014571
Set type: disease
Association: gene-disease associations by manual literature curation
Measurement: association by literature curation

Genes (218):
CCND1, TP53, WWOX, FHIT, ATR, SULT1A1, MGMT, GSTM1, DDIT3, CDKN1A, BIRC3, TNFRSF1A, HSPA5, NFE2L2, MPG, CYCS, PCNA, HSPA1A, SFRP2, KEAP1, PARP1, XPA, BUB3, EPCAM, GADD45A,
MT1A, RELA, HSPD1, HSD17B4, SRPK2, MAPK1, CASP3, NQO1, TOP2A, FUBP1, STAT3, FAS, ABCC3, HMOX1, CITED2, XDH, HRAS, MCL1, BAX, NRG1, ALDH1A1, MDM2, E2F3, STK39, SLC2A2,
SLC3A2, HSPB1, CYP1A1, RFC5, PDPK1, BID, GFRA1, CDK2, AKT1, MAPK14, CCNG1, CASP9, IER3, PTGS2, SRXN1, DFFA, RSAD2, ABCC1, CDK1, BCL2L1, GSTP1, CRYAB, SGK1, F3, TRIB3,
ID2, BIRC5, TIMP2, TAP1, LBP, USP36, MAD2L1, COL18A1, TPD52L2, CASP8, PPARG, TYMS, NME1, BCL6, NFKBIA, ITGAE, CAT, MTOR, PLOD1, CAPN2, SKP2, GCLC, SERPINE1, BHMT, GSTT1,
CD2AP, MAP2K1, HSPA8, NPM1, SALL1, VEGFA, JUN, BAD, KDM4B, PLK1, SOD2, VIM, GHR, FASLG, DIABLO, NEFL, KIF3A, MSRA, XIAP, BECN1, NDUFS8, ODC1, PDGFRA, EGFR, IFRD1,
SLC22A11, ALDH1L2, NRP1, TJP3, CDH1, PARD3, POR, GSR, INHBA, TDG, CASP12, PDIA3, CYP1A2, OAT, CTH, MAPK9, ALAD, EGF, FOS, CSE1L, GCLM, NFKB1, SPARC, TXNRD1, EPHX1,
PDCD5, CREG1, SET, NFATC3, CASP2, HSPA9, CACYBP, ZNF552, MYC, MAPK3, TFAP2A, RUNX3, EIF3A, SOD1, CDC25C, CASP6, RAD51, COL6A2, RAP1A, CDC20, APAF1, ERBB4, PTK2, APEX1, GPX1,
LSG1, ANXA5, APOB, BIRC2, TRIM2, RBPMS, MAP3K6, IL1RAP, CFLAR, POM121, GSK3B, CTNNB1, CXCL1, CCNB2, ANXA1, ERCC5, GPX3, RRM2B, IL1RN, UMPS, IHH, HSPA1B, PPP1R11, BAK1, EIF4EBP1,
CALD1, VPS52, CASP7, MELK, TRAF2, BTG3, FDXR, IKBKB, CXCR4, CCND2, FKBP1A, POLB, CES3, TSC2, CCNB1, PSAP, CD44, VCAM1
